chr9 28863626 28888955
Homo sapiens, miEAA, miRBase Cluster precursor

microRNAs (2):
- hsa-mir-876
- hsa-mir-873
